# multiple epiphyseal dysplasia 7

Organism: Homo sapiens
Source: Alliance of Genome Resources disease annotations
Evidence codes: IAGP association of genotype and phenotype

A multiple epiphyseal dysplasia that has material basis in homozygous mutation in the CANT1 gene on chromosome 17q25.

Associated genes (1):
- CANT1 (calcium activated nucleotidase 1): implicated, IAGP

Identifier: DOID:0070302
Synonyms: EDM7
Parent terms: is a autosomal recessive disease; is a multiple epiphyseal dysplasia
